Organism: Homo sapiens
Source: GeneSigDB
Tissue: Stem Cell
Study organism: Human
Platform: Custom Oligo Array
Source paper: PMID 15548687, table11

Genes (28):
PCDH8, NPY5R, PRSS35, ZDHHC21, UGT3A2, ARX, NPY1R, KCNAB3, EZH2, PCDH11X, CYP26B1, EGR2, DKK2, ITM2A, OLFM1, RNF141, BHLHE22, ADRB1, CCND1, MAGED4, PAPPA, CNMD, CCK, BCL11B, ADRB3,
FAM156B, JAK1, GDF10

Signature: StemCell_Staege04_38genes
Table 1 Summary of genes up-regulated in EFTs compared with normal body atlas *Percentage of samples in our data set with intensity values of >60. **Expression in EFTs  fetal tissues  or neuronal tissues according to the SOURCE (http://genome-www5.stanford.edu/cgi-bin/SMD/source/sourceSearch). The ranking positions for normalized expression values in this data base are shown in parentheses. Bold entries indicate that this ranking position is the highest position among all nonmalignant tissues.
